GO term: cell cycle switching, mitotic to meiotic cell cycle
Species: Bos taurus
Database: Gene Ontology annotations
Description: The process in which a cell switches cell cycle mode from mitotic to meiotic division.
Identifier: GO:0051728
Synonyms: conversion to meiotic cell cycle; entry into meiotic cell cycle; initiation of meiotic cell cycle
Parent terms: is a negative regulation of mitotic cell cycle; is a positive regulation of meiotic cell cycle; is a cell cycle switching
Child terms with annotated genes: germline cell cycle switching, mitotic to meiotic cell cycle (1)
Aspect: biological process
Evidence codes: IEA electronic annotation

Genes annotated directly (1):
- RBM46 (RNA binding motif protein 46): involved in, IEA

Further genes annotated to more specific terms (1):
MEIOC
